large cell neuroendocrine carcinoma cell
Homo sapiens, Harmonizome dataset TISSUES Text-mining Tissue Protein Expression Evidence Scores

Large-cell neuroendocrine carcinoma is now recognized as an histologically high-grade non-small cell carcinoma showing histopathological features of neuroendocrine differentiation as well as immunohistochemical neuroendocrine markers. (BRENDA Tissue and Enzyme Source Ontology, BTO_0004833)

Set type: tissue
Association: protein-tissue associations from automated text-mining of biomedical literature
Measurement: association by text-mining

Genes (71):
- SYP (synaptophysin)
- CHGA (chromogranin A)
- NCAM1 (neural cell adhesion molecule 1)
- NKX2-1 (NK2 homeobox 1)
- ENO2 (enolase 2)
- PSMD1 (proteasome 26S subunit, non-ATPase 1)
- LCN1 (lipocalin 1)
- ADGRB3 (adhesion G protein-coupled receptor B3)
- KRT7 (keratin 7)
- TP53 (tumor protein p53)
- PSMA5 (proteasome 20S subunit alpha 5)
- VIL1 (villin 1)
- KRT20 (keratin 20)
- NTRK2 (neurotrophic receptor tyrosine kinase 2)
- MEN1 (menin 1)
- PSMA1 (proteasome 20S subunit alpha 1)
- CNN1 (calponin 1)
- PDGFRA (platelet derived growth factor receptor alpha)
- PSMB5 (proteasome 20S subunit beta 5)
- CDKN2A (cyclin dependent kinase inhibitor 2A)
- PCBP1 (poly(rC) binding protein 1)
- SFN (stratifin)
- UBE2C (ubiquitin conjugating enzyme E2 C)
- FSCN1 (fascin actin-bundling protein 1)
- CDH1 (cadherin 1)
- FSCN3 (fascin actin-bundling protein 3)
- PSMB4 (proteasome 20S subunit beta 4)
- FSCN2 (fascin actin-bundling protein 2, retinal)
- NNAT (neuronatin)
- NTRK3 (neurotrophic receptor tyrosine kinase 3)
- NAPSA (napsin A aspartic peptidase)
- KRT18 (keratin 18)
- CHST14 (carbohydrate sulfotransferase 14)
- EGFR (epidermal growth factor receptor)
- TAGLN (transgelin)
- UMPS (uridine monophosphate synthetase)
- MIR21 (microRNA 21)
- ASCL1 (achaete-scute family bHLH transcription factor 1)
- SST (somatostatin)
- MTOR (mechanistic target of rapamycin kinase)
- VEGFD (vascular endothelial growth factor D)
- GSTM3 (glutathione S-transferase mu 3)
- UPK3A (uroplakin 3A)
- NTRK1 (neurotrophic receptor tyrosine kinase 1)
- SLC7A5 (solute carrier family 7 member 5)
- CCND1 (cyclin D1)
- SLC2A1 (solute carrier family 2 member 1)
- SMUG1 (single-strand-selective monofunctional uracil-DNA glycosylase 1)
- E2F1 (E2F transcription factor 1)
- SSTR3 (somatostatin receptor 3)
- MKI67 (marker of proliferation Ki-67)
- VGF (VGF nerve growth factor inducible)
- FDFT1 (farnesyl-diphosphate farnesyltransferase 1)
- GP5 (glycoprotein V platelet)
- BAX (BCL2 associated X, apoptosis regulator)
- KRT5 (keratin 5)
- ERBB2 (erb-b2 receptor tyrosine kinase 2)
- SSTR5 (somatostatin receptor 5)
- TAP1 (transporter 1, ATP binding cassette subfamily B member)
- AMACR (alpha-methylacyl-CoA racemase)
- GP6 (glycoprotein VI platelet)
- RB1 (RB transcriptional corepressor 1)
- CAV2 (caveolin 2)
- SSTR1 (somatostatin receptor 1)
- ELAVL3 (ELAV like RNA binding protein 3)
- ERCC1 (ERCC excision repair 1, endonuclease non-catalytic subunit)
- TRAF3 (TNF receptor associated factor 3)
- CRHR2 (corticotropin releasing hormone receptor 2)
- MET (MET proto-oncogene, receptor tyrosine kinase)
- HK1 (hexokinase 1)
- DPYD (dihydropyrimidine dehydrogenase)
